# CDYL-AS1

Organism: Homo sapiens
Source: Enrichr library lncHUB lncRNA Co-Expression
Set type: genes whose expression correlates most with the named gene across public RNA-seq samples
Resource: https://amp.pharm.mssm.edu/lnchub/

Genes (100):
AGBL5, ANKRD16, ARIH2OS, ATP5MJ, BANF1, BCL7C, BLOC1S4, BOLA1, BOLA2, BOLA2-SMG1P6, BOLA2B, C19orf73, C1orf35, C20orf144, CATSPERH, CCDC142, CCDC51, CNBD2, CSNK2B, CTXN1, CUTA, DPM3, DPY30, EXOSC4, FAM89B,
FKBPL, FNDC10, FOXH1, GLI4, GPS1, H2AC25, HGH1, HSF1, INO80B, ISYNA1, KIFC2, LEKR1, LSM2, MAF1, MEA1, MEN1, MIF, MRPL53, MRPS15, MTX1, MVB12A, NCBP2AS2, NDUFS8, NELFE, NR2C2AP,
NRM, NUTF2, OST4, OTUB1, OXLD1, PDCL3, PEX39, PFDN6, PFN4, PGP, POLR2J, POM121L12, PPP1R14B, PPP3R2, PSENEN, PYCR3, RPP21, RPP38, RPP40, RPUSD1, RTL8A, SAC3D1, SAMD1, SAMD10, SEPTIN12,
SF3B6, SHARPIN, SLC35G6, SNRPA, SNRPC, SOX12, SPEM1, SSU72, TEX38, TEX46, TIGD5, TMEM223, TMEM69, TPD52L3, TRIM39-RPP21, TSACC, UFSP1, ZC3H3, ZFPL1, ZFTRAF1, ZNF580, ZNHIT2, ZNRD2, ZPBP, ZSCAN1
